histone H3K9 deacetylase activity, hydrolytic mechanism
Candida parapsilosis CDC317, Gene Ontology annotations

Catalysis of the reaction: histone H3 N6-acetyl-L-lysine (position 9) + H2O = histone H3 L-lysine (position 9) + acetate. This reaction represents the removal of an acetyl group from lysine at position 9 of the histone H3 protein.

Identifier: GO:0032129
Synonyms: histone deacetylase activity (H3-K9 specific); histone H3-K9 deacetylase activity
Parent terms: is a histone H3K deacetylase activity; is a histone deacetylase activity, hydrolytic mechanism
Aspect: molecular function
Evidence codes: IEA electronic annotation

Genes annotated directly (2):
- CPAR2_803900 (uncharacterized protein): enables, IEA
- RPD31 (histone deacetylase): enables, IEA
